# columnar/cuboidal epithelial cell differentiation

Organism: Homo sapiens
Source: Harmonizome dataset GO Biological Process Annotations 2023
Set type: biological process
Association: gene-biological process associations from curated gene annotations
Measurement: association by literature curation

The process in which a relatively unspecialized cell acquires specialized features of a columnar/cuboidal epithelial cell. A columnar/cuboidal epithelial cell is a cell usually found in a two dimensional sheet with a free surface. Columnar/cuboidal epithelial cells take on the shape of a column or cube. (Gene Ontology, GO_0002065)

Genes (11):
- SOX11 (SRY-box transcription factor 11)
- ENAM (enamelin)
- GATA4 (GATA binding protein 4)
- PYY (peptide YY)
- ROS1 (ROS proto-oncogene 1, receptor tyrosine kinase)
- SOX4 (SRY-box transcription factor 4)
- NPY (neuropeptide Y)
- CDX2 (caudal type homeobox 2)
- GATA5 (GATA binding protein 5)
- GATA6 (GATA binding protein 6)
- FGF8 (fibroblast growth factor 8)

Link: http://amigo.geneontology.org/amigo/term/GO_0002065
